# recycling endosome (GO:0055037)

Organism: Drosophila melanogaster
Source: FlyEnrichr library GO Cellular Component 2018
Set type: genes annotated to a Gene Ontology cellular component

Genes (41):
Rab8, Rab32, wit, CG11178, Rab23, Nhe3, IPIP, Sec15, Nct, scaf, Psn, pen-2, Ocrl, Rab19, Rab9, Rab26, Rab21, Rab4, Rab10, Evi5, Sbf, nuf, Vps52, asrij, CG3309,
Sec5, shg, RabX4, Scamp, ClC-c, Crag, aph-1, Whamy, Fas3, RhoGAP68F, AP-1gamma, Arf6, nwk, Tsf2, Rab11, RabX1
